CHENODEOXYCHOLIC ACID
Homo sapiens, Harmonizome dataset DGIdb Drug Targets 2026

A dihydroxy-5beta-cholanic acid that is (5beta)-cholan-24-oic acid substituted by hydroxy groups at positions 3 and 7 respectively. (Chemical Entities of Biological Interest Ontology, CHEBI_16755)

Link: https://dgidb.org/results?searchType=drug&searchTerms=CHENODEOXYCHOLIC ACID
Set type: drug
Association: protein-drug associations by data aggregation and curation
Measurement: association by data aggregation

Genes (8):
- GPBAR1 (G protein-coupled bile acid receptor 1)
- NR1H4 (nuclear receptor subfamily 1 group H member 4)
- ABCB11 (ATP binding cassette subfamily B member 11)
- PLA2G1B (phospholipase A2 group IB)
- NR1I2 (nuclear receptor subfamily 1 group I member 2)
- FPR1 (formyl peptide receptor 1)
- TARDBP (TAR DNA binding protein)
- AR (androgen receptor)
